# neuron projection development

Organism: Homo sapiens
Source: Harmonizome dataset GO Biological Process Annotations 2015
Set type: biological process

The process whose specific outcome is the progression of a neuron projection over time, from its formation to the mature structure. A neuron projection is any process extending from a neural cell, such as axons or dendrites (collectively called neurites). (Gene Ontology, GO_0031175)

Genes (137):
ADCYAP1, ADM, AGER, ALKBH1, APOA1, APOA5, APOD, APOE, APP, AREG, ATCAY, ATXN10, BAIAP2, BBS4, BCL2, BDNF, BICDL1, BLOC1S1, BLOC1S2, BLOC1S3, BLOC1S4, BLOC1S5, BLOC1S6, BMP7, BTG2,
CAMSAP1, CDH1, CDK16, CDK5, CDK5R1, CHAT, CHL1, CIT, CLMN, CNTN4, CNTNAP2, CSPG5, CTNNA1, DAB1, DIAPH1, DOCK7, DTNBP1, EFHD1, EHD1, EPHA8, FEZF2, GALR2, GAP43, GDNF, GDPD5,
GFAP, GHRL, GNAO1, GPRIN1, GRIN3A, GRIP1, HDAC2, HERC1, HMGB1, IGSF9, IL6, ISL1, JAK2, JAM3, JUN, KLHL1, LAMB1, LGI1, LINGO1, LST1, MAP1B, MAP2, MAPK9, MATN2, MCF2,
MECP2, MICALL1, MICALL2, MYO6, MYOC, NCDN, NEDD4, NEFH, NEFL, NLGN1, NPY, NREP, NRP1, NRTN, OMG, PAK1, PAK3, PHGDH, PLP1, PPP1R9A, PPP1R9B, PQBP1, PRICKLE2, PRKG1, PRMT1,
PTK2B, PTPRM, RAB11A, RAB13, RAB35, RAC3, RAPGEF2, RASGRF1, RB1, RELN, RTN4RL1, RTN4RL2, RYK, SCARF1, SEPTIN2, SNAPIN, SRF, SS18L1, STMN1, STMN3, STMN4, STRN, STX3, SYNGAP1, TBC1D24,
TNC, TOR1A, TRAPPC4, TSPAN2, TSPO, TULP1, UCN, UHMK1, ULK1, VAPA, ZFYVE27, ZPR1

Link: http://amigo.geneontology.org/amigo/term/GO:0031175
